PGAP4 (Homo sapiens): relations recorded in MSigDB transcription factor motif sets

PGAP4 has its expression controlled by ESR1; MAZ.